# Meconium ileus

Organism: Homo sapiens
Source: DisGeNET, all sources
Class: Disease or Syndrome

Score 0.3 or more (1):
- GUCY2C (guanylate cyclase 2C)

Score 0.1 to 0.3 (5):
CFTR, FCGR2A, TGFB1, TRIP12, PLBD1-AS1

Score below 0.1, mostly text-mined (18):
- SLC26A9 (solute carrier family 26 member 9)
- HFE (homeostatic iron regulator)
- SLC6A14 (solute carrier family 6 member 14)
- FEV (FEV transcription factor, ETS family member)
- AFP (alpha fetoprotein)
- ATP12A (ATPase H+/K+ transporting non-gastric alpha2 subunit)
- CLCA1 (chloride channel accessory 1)
- GOT2 (glutamic-oxaloacetic transaminase 2)
- GUCA2A (guanylate cyclase activator 2A)
- MSRA (methionine sulfoxide reductase A)
- MUC1 (mucin 1, cell surface associated)
- MUC2 (mucin 2, oligomeric mucus/gel-forming)
- MUC5AC (mucin 5AC, oligomeric mucus/gel-forming)
- PRSS1 (serine protease 1)
- SLC1A5 (solute carrier family 1 member 5)
- SLC9A3 (solute carrier family 9 member A3)
- CLCA3P (chloride channel accessory 3, pseudogene)
- ADIPOR2 (adiponectin receptor 2)

UMLS: C2939175
